# post-translational protein modification (GO:0043687)

Organism: Drosophila melanogaster
Source: FlyEnrichr library GO Biological Process GeneRIF Predicted zscore
Set type: genes predicted for the term from their co-expression with genes already linked to it

Genes (17):
- Prp40 (pre-mRNA processing factor 40)
- Lam (Lamin)
- pzg (putzig)
- rump (rumpelstiltskin)
- pon (partner of numb)
- Atac2 (Ada2a-containing complex component 2)
- Wnt5 (Wnt oncogene analog 5)
- pnut (peanut)
- CtBP (C-terminal Binding Protein)
- Brf (Brf RNA polymerase III subunit)
- Cbp80 (cap binding protein 80)
- XNP (XNP)
- egg (eggless)
- pod1 (pod1 coronin)
- su(f) (suppressor of forked)
- Chro (Chromator)
- Cap-D2 (CAP-D2 condensin subunit)
